Organism: Bos taurus
Source: Gene Ontology annotations
Aspect: cellular component
Evidence codes: IEA electronic annotation

Genes annotated directly (1):
- SLC30A3 (solute carrier family 30 member 3): is active in, IEA

GO term: clathrin-sculpted vesicle
A clathrin-sculpted lipid bilayer membrane-enclosed vesicle after clathrin release.
Identifier: GO:0060198
Synonyms: clathrin sculpted vesicle
Parent terms: is a clathrin-coated vesicle
